Organism: Homo sapiens
Source: Harmonizome dataset DISEASES Text-mining Gene-Disease Association Evidence Scores
Set type: disease
Association: gene-disease associations from automated text-mining of biomedical literature
Measurement: association by text-mining

Genes (50):
COPS3, CCNB3, CD99, SPARC, MDM2, CREB3L1, CYP4V2, USP6, BGLAP, IBSP, DUX4L8, BCOR, ENO2, CHMP2A, DUX4L6, MDM4, CDK4, EWSR1, ALPG, ALPP, ALPL, RECQL4, TP53, SYP, FLI1,
RB1, AURKA, SPP1, CDKN2A, PDLIM7, SOX9, EZR, SCN2A, LGALS1, CYCS, CD163, GLI1, PTPRC, LOX, SEBOX, PCNA, PDGFB, FUT4, CSF3, DNMT3B, B3GAT1, GFAP, WT1, FOS, PROS1

Set: conventional central osteosarcoma
